hormonal contraceptives for systemic use
Homo sapiens, DGIdb

Targets (6):
- KNG1 (kininogen 1): PharmGKB
- CYP2C9 (cytochrome P450 family 2 subfamily C member 9): PharmGKB
- F11 (coagulation factor XI): PharmGKB
- PROCR (protein C receptor): PharmGKB
- SUGCT (succinyl-CoA:glutarate-CoA transferase): PharmGKB
- ABO (ABO, alpha 1-3-N-acetylgalactosaminyltransferase and alpha 1-3-galactosyltransferase): PharmGKB
